Horsepox virus HSPV006
Homo sapiens, Enrichr library Virus-Host PPI P-HIPSTer 2020

Set type: human proteins that interact, or are predicted to interact, with a virus or viral protein
Resource: http://phipster.org/

Genes (9):
- ATM (ATM serine/threonine kinase)
- BAG3 (BAG cochaperone 3)
- ESR1 (estrogen receptor 1)
- GRB2 (growth factor receptor bound protein 2)
- HSPA5 (heat shock protein family A (Hsp70) member 5)
- SMAD3 (SMAD family member 3)
- SRC (SRC proto-oncogene, non-receptor tyrosine kinase)
- STAT1 (signal transducer and activator of transcription 1)
- STAT3 (signal transducer and activator of transcription 3)
